Organism: Canis lupus familiaris
Source: Gene Ontology annotations
Aspect: biological process
Evidence codes: IEA electronic annotation; ISS sequence or structural similarity

Genes annotated directly (2):
- MYOCD (myocardin): involved in, IEA
- QKI (QKI, KH domain containing RNA binding): involved in, IEA; ISS

Further genes annotated to more specific terms (7):
- EDNRA (endothelin receptor type A)
- ENG (endoglin)
- HEY2 (hes related family bHLH transcription factor with YRPW motif 2)
- MESP1 (mesoderm posterior bHLH transcription factor 1)
- EFEMP2 (EGF containing fibulin extracellular matrix protein 2)
- GATA6 (GATA binding protein 6)
- NOTCH1 (notch receptor 1)

GO term: vascular associated smooth muscle cell differentiation
The process in which a relatively unspecialized cell acquires specialized features of a vascular smooth muscle cell.
Identifier: GO:0035886
Synonyms: vascular smooth muscle cell differentiation; VSMC differentiation
Parent terms: is a smooth muscle cell differentiation; part of vasculature development
Child terms with annotated genes: cardiac vascular smooth muscle cell differentiation (3); vascular associated smooth muscle cell development (5)
